Organism: Homo sapiens
Source: Harmonizome dataset GeneRIF Biological Term Annotations
Set type: biological term
Association: gene-biological term associations from literature-supported statements describing functions of genes
Measurement: association by literature curation

Genes (37):
TNFSF13, AMPH, MIR142, CD38, APOH, HMGB1, CD47, L1CAM, HGF, AZU1, FCGRT, CLEC9A, MS4A1, HOXD13, CD46, PRF1, GSTT1, NUP98, MLLT3, VAV1, CLEC4M, NEWENTRY, CLEC12A, HLA-A, TLR1,
TIMP1, C4B, FOXP3, GZMB, HLA-DRB1, TNFRSF8, CD55, TLR2, TNFSF13B, KMT2A, MBP, MMP2

Gene set: antibodymediated
